# Dyneins, cytoplasmic (DYN)

Organism: Homo sapiens
Source: HGNC gene groups

Cytoplasmic dynein, which has a molecular mass of about 1.5 megadaltons (MDa), contains approximately twelve polypeptide subunits: two identical 'heavy chains', 520 kDa in mass, which contain the ATPase activity and are thus responsible for generating movement along the microtubule; two 74 kDa intermediate chains which are believed to anchor the dynein to its cargo; four 53–59 kDa intermediate chains; and several light chains which are less understood. References: PMID:16260502, PMID:16440056, PMID:30065109, PMID:35006274.

Dynein 1 complex subunits (DYNC1) (11):
DYNC1H1 DYNC1I1 DYNC1I2 DYNC1LI1 DYNC1LI2 DYNLL1 DYNLL2 DYNLRB1 DYNLRB2 DYNLT1 DYNLT3

Dynein 2 complex subunits (DYNC2) (11):
- DYNC2H1 (dynein cytoplasmic 2 heavy chain 1)
- DYNC2I1 (dynein 2 intermediate chain 1)
- DYNC2I2 (dynein 2 intermediate chain 2)
- DYNC2LI1 (dynein cytoplasmic 2 light intermediate chain 1)
- DYNLL1 (dynein light chain LC8-type 1)
- DYNLL2 (dynein light chain LC8-type 2)
- DYNLRB1 (dynein light chain roadblock-type 1)
- DYNLRB2 (dynein light chain roadblock-type 2)
- DYNLT1 (dynein light chain Tctex-type 1)
- DYNLT2B (dynein light chain Tctex-type 2B)
- DYNLT3 (dynein light chain Tctex-type 3)

Identifier: HGNC group 538
Parent terms: subgroup of Dyneins
Child terms with annotated genes: Dynein 1 complex subunits (DYNC1) (11); Dynein 2 complex subunits (DYNC2) (11)
